Disease: Congenital contractural arachnodactyly
Species: Homo sapiens
Database: DisGeNET, all sources
UMLS: C0220668
Class: Congenital Abnormality

Score 0.3 or more (1):
FBN2

Score 0.1 to 0.3 (8):
TNNI2 ECEL1 FBN1 AKT1 EGFR IL6 PIK3CA MIR21

Score below 0.1, mostly text-mined (550):
PIK3CB, PIK3CD, PIK3CG, BCL2, ERBB2, IDH1, PTGS2, TNF, CD274, CASP3, EZH2, STAT3, TP53, HDAC3, CCK, CEACAM5, CTNNB1, ELAVL2, IDH2, KRAS, MCL1, ABCB1, TGFB1, VEGFA, VIM,
BAP1, YAP1, CEACAM3, CEACAM7, PTK2B, FGFR2, FOXM1, GATA6, IL10, KRT19, SMAD4, MT-CO2, NFE2L2, PRKAR1A, MAPK3, PSG2, PSMD10, PVT1, S100A9, VDR, ARID1A, PPFIBP2, TNFSF10, POSTN, GDE1,
FBXW7, NEAT1, MTCO2P12, AKT2, BAX, CCND1, BSG, CASP9, CD44, CDH1, CDK4, NQO1, DPYD, EPHB2, FGFR1, GABPA, HMOX1, HSP90AA1, IFI27, IFNG, LCN2, LDHA, MET, MMP9, MTHFR,
MUC1, NOTCH1, OPCML, SERPINB2, PDGFA, PDGFRB, PLK1, POMC, PPIA, PPP3CA, MAPK1, MAP2K7, ROS1, S100A8, SNAI1, SOX4, SPP1, STK11, TFF2, TGFBR2, TLR4, TP73, CXCR4, SLC7A5, RECK,
ABCC3, RIPK1, PROM1, SOCS3, CD163, NR1H4, DICER1, CBX5, SMUG1, SNHG1, GFOD3P, AFAP1-AS1, SOX2-OT, MIR122, MIR140, MIR150, MIR186, MIR192, MIR200A, MIR210, MIR34A, MIR485, MIR494, CCAT1, NNT-AS1,
NAT1, NAT2, SERPINA3, ABCA1, ACTB, ACTG1, ACTG2, ACTN4, PARP1, AGTR2, APLNR, AGXT, ALB, ALDH1A3, ALOX5, ALOX15, ALPP, ANG, ANXA1, ANXA5, APEX1, XIAP, BIRC5, APRT, ASPH,
ASS1, ATHS, BCL9, BRAF, CASP8, CAT, RUNX3, CCNB1, CCND2, FLVCR2, CD14, CD47, CDK1, CDK7, CDKN1A, CDKN2A, CDX2, CHI3L1, CLTC, CMA1, ABCC2, PLK3, COL1A1, COL1A2, COL6A3,
COL11A2, CRYBB2, CSF1R, CSNK2B, CTSB, CTSL, CYP1A2, CYP19A1, DNMT1, E2F2, EBF1, ECM1, EFNA1, EIF4EBP1, ELK1, EMP1, ENO1, SLC29A1, ERBB4, EREG, ESD, ETV4, F2R, F2RL1, FABP4,
FBP1, FCGR3A, FCGR3B, FGF7, FGF10, FGFR4, FKBP4, FUT1, GATA1, GGT1, GPC3, GLS, GNAS, GNB3, GP2, GPT, GRN, GSK3B, GTF2H4, HDAC2, HGD, HGF, HHEX, HIF1A, HK2,
HMGA1, ONECUT1, HNRNPK, HOXD9, AGFG1, HES1, DNAJB1, ICAM1, IGF1, IGF2, IGFBP7, IL1B, CXCL8, IL13, IL17A, PDX1, ITGB4, ITPR3, KDR, LAMP1, LAMC2, RPSA, LASP1, LCK, LGALS1,
LGALS3, LOX, LOXL2, LTA, LUM, TACSTD2, EPCAM, MARCKS, MEN1, MFAP1, MGMT, KMT2A, MRC1, MST1R, NUDT1, MUC2, MUC5AC, MUTYH, MYC, GADD45B, NF2, NFKB2, NOS3, NOTCH3, YBX1,
NTS, OGG1, ORM2, PAFAH1B1, SERPINE1, PAK3, PAWR, PCNA, PDCD1, PDGFRA, PDK3, POLA1, PECAM1, PEG3, PKD2, PKM, PLA2G4A, PLAU, PLG, SEPTIN4, POLD1, POU2F1, POU5F1, PPARG, PRKAR2B,
MAPK8, PSMD9, PTEN, PTPN6, PTPN11, PVR, RAC1, RARB, RARG, ROBO2, S100A2, S100A6, SCP2, CXCL12, SFRP1, SKP2, SLC3A2, SLC4A1, SLC15A1, SLC16A1, SLC22A1, SLC22A3, SLPI, SOD2, SOX2,
SOX9, STAT1, TAC1, ADAM17, TACR1, ZEB1, TCF21, TEK, TERC, TF, TFF1, TFF3, TFRC, TGFB2, TIMP3, TPD52, TPM1, TPT1, TWIST1, TXN, TYMS, UCHL1, UNG, VCL, XRCC1,
PRDM2, RAB7A, PLA2G7, NR4A3, MFAP5, HMGA2, NR0B2, CUL4B, EED, TNFRSF10C, CES2, NRP1, APLN, SPHK1, MCM3AP, F2RL3, MTA1, TMSB10, PTTG1, S1PR2, FHL5, PTGES, TP53I3, ABCG1, DCAF1,
SETD1A, MAML1, SETDB1, KLHL21, FGF19, SRA1, TSPAN1, MSLN, PAK4, GPNMB, TACC3, SEMA4D, KAT5, ZNRD2, AGR2, HTATIP2, DCTN6, CCL27, MALT1, KCNQ1OT1, METAP2, PSIP1, WDHD1, RASSF1, ANXA10,
ZHX1, FILIP1L, ACOT7, CILK1, MORC2, KLRK1, SIRT2, ZNF423, TBC1D9, SIRT3, SUZ12, CA14, SLC7A11, PLA2G15, OSBP2, DNAJB5, WWTR1, ATRNL1, SALL3, PDCD4, PDLIM3, MCAT, MCTS1, ERO1A, IL22,
TMED7, PI15, PRLH, TNNI3K, ZBTB7A, SIRT7, SRRT, TREM1, CDHR2, RNF43, TUG1, AKIRIN2, PBRM1, NAT10, CCDC25, QRSL1, MEG3, ACSS2, ACKR3, DANCR, AICDA, KLHL1, HAMP, KMT2C, SELENOK,
AFAP1, PDF, SOX17, HIF3A, ZSCAN18, NEIL1, ZNF703, ASRGL1, PDGFD, TET1, LPAL2, ARHGAP24, HSDL2, RPAIN, DPY30, ACCS, MIR22HG, IL33, WDR20, DNER, OSBPL7, OSBPL8, LRG1, OSCP1, GATA5,
LINC00261, PRIMA1, IL34, PDIK1L, GPBAR1, DDX53, TRIM59, RAB7B, FFAR4, ACTBL2, MACC1, PWAR4, TICAM2, LINC-PINT, C3P1, FENDRR, LINC01061, MIRLET7C, MIR106A, MIR106B, MIR10A, MIR126, MIR130A, MIR132, MIR142,
MIR144, MIR15A, MIR191, MIR195, MIR200B, MIR200C, MIR203A, MIR221, MIR25, MIR29A, MIR30D, MIR30E, MIR99A, POTEKP, XRCC6P5, MIR370, MIR378A, MIR424, MIR490, POTEM, POU5F1P3, FLVCR1-DT, POU5F1P4, UCA1, GGTLC5P,
MIR551B, MIR612, MIR622, MIR637, GGTLC3, GGT2P, HULC, GGTLC4P, MIR876, MIR877, SYCE1L, LOXL1-AS1, LMCD1-AS1, TMED7-TICAM2, MICA, KLRC4-KLRK1, SPRY4-IT1, PSC, OPCML-IT1, PGR-AS1, PANDAR, CCAT2, CDR1-AS, H3P23, H3P42
